# neurodevelopmental disorder with spastic quadriplegia and brain abnormalities with or without seizures

Organism: Homo sapiens
Source: GenCC gene-disease validity submissions

Genes (1):
- WDR45B (WD repeat domain 45B): strong (autosomal recessive, Labcorp Genetics (formerly Invitae)) PMID:21937992 PMID:27124789; strong (autosomal recessive, Baylor College of Medicine Research Center) PMID:21937992 PMID:27431290; strong (autosomal recessive, PanelApp Australia) PMID:21937992 PMID:27431290; supportive (autosomal recessive, Orphanet) PMID:28503735

Identifier: MONDO:0060704
